Relations of Homo sapiens UGGT1 in MSigDB transcription factor motif sets, through Pathway Commons

UGGT1 has its expression controlled by AHR; AR; E2F1; E2F4; ELK1; FOXO4; IRF1; MYB; NF1; RB1; SP1; TFDP1; TFDP2; YY1.